Organism: Saccharomyces cerevisiae S288C
Source: Saccharomyces Genome Database phenotype annotations

Genes whose perturbation gives this phenotype (5):
- SPT7 (SAGA histone acetyltransferase complex subunit SPT7): null, classical genetics PMID:18616809
- TRA1 (histone acetyltransferase TRA1): conditional, classical genetics, permissive temperature (30°C), sensitivity to Calcofluor White is enhanced in the presence of staurosporine PMID:18616809
- GCN5 (histone acetyltransferase GCN5): null, classical genetics PMID:18616809
- NGG1 (histone acetyltransferase NGG1): null, classical genetics PMID:18616809
- ADA2 (chromatin-binding transcription regulator ADA2): null, classical genetics PMID:18616809

Phenotype: resistance to chemicals: decreased (Calcofluor White | staurosporine)
Parent terms: is a resistance to chemicals: decreased
